# NR4A3 (nuclear receptor subfamily 4 group A member 3)

Organism: Homo sapiens
Source: ChIP-Atlas target genes
Method: ChIP-seq peaks within 1 kb of the transcription start site, averaged over public experiments; at most 1,000 genes are listed

Genes ranked by mean peak score (6):
- MTRNR2L8 (MT-RNR2 like 8 (pseudogene))
- RGPD2 (RANBP2 like and GRIP domain containing 2)
- RGPD1 (RANBP2 like and GRIP domain containing 1)
- MTRNR2L9 (MT-RNR2 like 9 (pseudogene))
- MTRNR2L2 (MT-RNR2 like 2 (pseudogene))
- INS (insulin)
